GO term: neuromuscular process controlling posture
Species: Homo sapiens
Database: Gene Ontology annotations
Description: Any process in which an organism voluntarily modulates its posture, the alignment of its anatomical parts.
Identifier: GO:0050884
Synonyms: regulation of posture
Parent terms: is a neuromuscular process
Child terms with annotated genes: proprioception (1)
Aspect: biological process
Evidence codes: IEA electronic annotation; IMP mutant phenotype

Genes annotated directly (3):
- GCH1 (GTP cyclohydrolase 1): acts upstream of or within, IMP PMID:7874165
- PRRT2 (proline rich transmembrane protein 2): acts upstream of or within, IMP PMID:22101681
- CNTNAP1 (contactin associated protein 1): involved in, IEA

Further genes annotated to more specific terms (1):
- TMEM150C (transmembrane protein 150C)
